glycine encephalopathy
Homo sapiens, Alliance of Genome Resources disease annotations

An amino acid metabolic disorder that involves abnormally high levels of the amino acid glycine in bodily fluids and tissues.

Identifier: DOID:9268
Synonyms: GCE; glycine encephalopathies; NKH; non ketotic hyperglycinemia; nonketotic hyperglycinemia; non-ketotic hyperglycinemias
Parent terms: is a autosomal recessive disease; is a Metabolic Brain Diseases, Inborn; is a amino acid metabolic disorder
Child terms with annotated genes: glycine encephalopathy 2 (1); glycine encephalopathy 1 (1); multiple mitochondrial dysfunctions syndrome 2 (1)
Evidence codes: IAGP association of genotype and phenotype; IEA electronic annotation

Associated genes (5):
- AMT (aminomethyltransferase): implicated, IAGP PMID:8005589; IAGP PMID:9600239; IAGP PMID:9621520
- GCSH (glycine cleavage system protein H): implicated via orthology, IEA based on GCV3 (Sce)
- GLDC (glycine decarboxylase): implicated via orthology, IEA based on Gldc (Dme), Gldc (Mmu), gldc (Dre) | implicated, IAGP PMID:15851735; IAGP PMID:17361008
- LIPT2 (lipoyl(octanoyl) transferase 2): implicated via orthology, IEA based on LIP2 (Sce)
- SLC6A9 (solute carrier family 6 member 9): implicated via orthology, IEA based on Slc6a9 (Mmu) | implicated, IAGP

Further genes annotated to more specific terms (1):
BOLA3
